GO term: nickel cation binding
Species: Aspergillus nidulans FGSC A4
Database: Gene Ontology annotations
Description: Binding to a nickel (Ni) cation.
Identifier: GO:0016151
Synonyms: Ni binding; nickel binding
Parent terms: is a transition metal ion binding
Aspect: molecular function
Evidence codes: IEA electronic annotation

Genes annotated directly: enables, IEA (5):
adi1, ANIA_00232, ANIA_02144, ANIA_06573, ANIA_10079
